microRNA set: PEX26
Species: Homo sapiens
Database: miEAA, miRTarBase mature

microRNAs (176):
hsa-miR-23b-5p, hsa-miR-4646-5p, hsa-miR-6075, hsa-miR-4774-3p, hsa-miR-588, hsa-miR-6727-3p, hsa-miR-6871-5p, hsa-miR-2052, hsa-miR-5193, hsa-miR-6787-5p, hsa-miR-4481, hsa-miR-134-5p, hsa-miR-4663, hsa-miR-4423-5p, hsa-miR-7158-3p, hsa-miR-4656, hsa-miR-3118, hsa-miR-9500, hsa-miR-6079, hsa-miR-6506-5p, hsa-miR-507, hsa-miR-4706, hsa-miR-134-3p, hsa-miR-891b, hsa-miR-4722-3p,
hsa-miR-4772-3p, hsa-miR-5196-5p, hsa-miR-4733-5p, hsa-miR-149-3p, hsa-miR-4736, hsa-miR-4756-3p, hsa-miR-1976, hsa-miR-3680-3p, hsa-miR-3152-5p, hsa-miR-7974, hsa-miR-6747-3p, hsa-miR-518a-5p, hsa-miR-6721-5p, hsa-miR-5001-5p, hsa-miR-558, hsa-miR-329-5p, hsa-miR-7113-3p, hsa-miR-657, hsa-miR-4755-3p, hsa-miR-219a-2-3p, hsa-miR-6073, hsa-miR-4307, hsa-miR-6733-5p, hsa-miR-4435, hsa-miR-4478,
hsa-miR-8087, hsa-miR-4280, hsa-miR-185-3p, hsa-miR-4781-3p, hsa-miR-433-5p, hsa-miR-514b-5p, hsa-miR-6791-5p, hsa-miR-513c-5p, hsa-miR-1302, hsa-miR-4747-5p, hsa-miR-142-3p, hsa-miR-4487, hsa-miR-545-3p, hsa-miR-548f-5p, hsa-miR-1304-3p, hsa-miR-548aw, hsa-miR-483-5p, hsa-miR-143-5p, hsa-miR-4645-5p, hsa-miR-567, hsa-miR-6872-3p, hsa-miR-23a-5p, hsa-miR-4673, hsa-miR-4741, hsa-miR-4446-3p,
hsa-miR-548x-5p, hsa-miR-6132, hsa-miR-23a-3p, hsa-miR-4696, hsa-miR-367-5p, hsa-miR-496, hsa-miR-3929, hsa-miR-762, hsa-miR-520a-5p, hsa-miR-4498, hsa-miR-4501, hsa-miR-4745-5p, hsa-miR-6739-5p, hsa-miR-660-3p, hsa-miR-1249-5p, hsa-miR-6869-5p, hsa-miR-450b-5p, hsa-miR-6797-5p, hsa-miR-3187-3p, hsa-miR-3126-3p, hsa-miR-3141, hsa-miR-4508, hsa-miR-4302, hsa-miR-1468-3p, hsa-miR-4749-5p,
hsa-miR-4292, hsa-miR-6836-5p, hsa-miR-6742-5p, hsa-miR-4279, hsa-miR-548s, hsa-miR-3140-3p, hsa-miR-451b, hsa-miR-1298-3p, hsa-miR-527, hsa-miR-498-5p, hsa-miR-4692, hsa-miR-548c-3p, hsa-miR-6883-5p, hsa-miR-3160-3p, hsa-miR-548aj-5p, hsa-miR-4638-5p, hsa-miR-769-5p, hsa-miR-3164, hsa-miR-4675, hsa-miR-6820-3p, hsa-miR-4298, hsa-miR-4680-5p, hsa-miR-940, hsa-miR-5698, hsa-miR-525-5p,
hsa-miR-1200, hsa-miR-194-5p, hsa-miR-744-3p, hsa-miR-4716-5p, hsa-miR-4728-5p, hsa-miR-6890-3p, hsa-miR-4314, hsa-miR-2467-3p, hsa-miR-557, hsa-miR-548g-5p, hsa-miR-203b-3p, hsa-miR-3153, hsa-miR-6893-5p, hsa-miR-6501-3p, hsa-miR-4684-5p, hsa-miR-544b, hsa-miR-6778-3p, hsa-miR-6867-5p, hsa-miR-6808-5p, hsa-miR-4743-5p, hsa-miR-4786-5p, hsa-miR-92a-2-5p, hsa-miR-3202, hsa-miR-6787-3p, hsa-miR-6829-3p,
hsa-miR-6785-5p, hsa-miR-204-3p, hsa-miR-5571-5p, hsa-miR-1307-3p, hsa-miR-6836-3p, hsa-miR-6791-3p, hsa-miR-1908-5p, hsa-miR-4701-5p, hsa-miR-4492, hsa-miR-1267, hsa-miR-619-5p, hsa-miR-4308, hsa-miR-4533, hsa-miR-3192-5p, hsa-miR-891a-3p, hsa-miR-6736-3p, hsa-miR-5693, hsa-miR-663a, hsa-miR-7160-5p, hsa-miR-5089-5p, hsa-miR-340-3p, hsa-miR-149-5p, hsa-miR-6827-3p, hsa-miR-297, hsa-miR-4324,
hsa-miR-4514
